response to hermaphrodite contact (GO:0034606)
Caenorhabditis elegans, WormEnrichr library Coexpression Predicted GO Biological Process 2018

Set type: genes predicted for the term from their co-expression with genes already linked to it

Genes (200):
abts-3, acr-12, acr-19, acy-1, acy-2, aex-3, aex-6, ags-3, amt-3, aptf-1, arl-3, ast-1, atat-2, avr-14, bbs-1, bbs-2, bbs-8, bug-1, C01C4.3, C56G2.4, cab-1, cal-2, cal-4, calf-1, camt-1,
cat-1, ccb-1, cdka-1, cdkl-1, ceh-24, ceh-31, cha-1, che-11, che-12, che-13, che-2, cho-1, cka-2, ckk-1, ckr-2, clip-1, cmk-1, cpna-5, daf-10, daf-19, daf-37, daf-5, dct-1, dhhc-11, dma-1,
dop-1, dop-2, dop-3, dop-5, dop-6, dsc-1, dyf-1, dyf-18, eat-4, egl-21, egl-30, egl-47, exc-7, exc-9, F10E7.9, F21D12.3, F26E4.3, F54C9.7, fax-1, flp-1, flp-18, flp-21, flp-9, gar-2, gbb-2,
gcy-8, glc-3, glc-4, glr-1, glr-5, gpa-14, gpa-2, gpa-3, gpa-7, gpc-1, gpcp-1, his-41, hlh-30, ida-1, ift-139, ifta-1, inpp-1, ins-1, ins-18, irk-1, jnk-1, K09E9.4, kin-1, klu-1, lad-2,
lgc-20, lgc-30, lgc-39, lgc-4, lgc-46, lgc-55, lgc-56, lgc-57, lgc-58, lim-4, lim-7, lin-11, M03C11.1, madd-2, madd-4, mapk-15, marc-5, mec-2, mgl-3, mks-3, ncx-4, nlp-1, nlp-14, nlp-7, npr-1,
npr-18, npr-27, npr-3, odr-2, odr-3, olrn-1, osm-12, osm-5, pag-3, pde-1, pde-3, pde-4, ptl-1, ptp-3, qui-1, rab-28, rab-3, rab-37, rbf-1, rga-6, rgs-1, ric-19, sad-1, sbt-1, sem-4,
ser-2, ser-6, ser-7, slc-17.1, sng-1, snn-1, snt-1, snt-3, snt-4, snt-7, sol-1, sta-1, stn-1, sup-12, syd-1, tag-180, tbc-16, tbc-8, tmem-218, trk-1, trp-2, twf-2, twk-17, twk-35, twk-43,
tyra-2, tyra-3, ubc-17, unc-10, unc-103, unc-104, unc-13, unc-14, unc-17, unc-18, unc-2, unc-25, unc-3, unc-30, unc-41, unc-43, unc-47, unc-64, unc-7, unc-79, unc-80, unc-86, unc-9, vab-3, zag-1
